Organism: Homo sapiens
Source: Enrichr library Rare Diseases GeneRIF ARCHS4 Predictions
Set type: genes associated with a disease
Resource: https://www.ncbi.nlm.nih.gov/gene/about-generif

Genes (200):
CYB5R3, DUOXA1, CAST, ZBTB4, ALCAM, COL6A2, LRP10, CTSB, TNS2, ANXA11, CLMP, GNS, UBTD1, CERCAM, COL1A1, LTBP2, CDC42EP1, CCDC190, ECM2, FN1, TAGLN, C1R, CKAP4, COL12A1, SEC61A1,
CELSR1, MXRA8, LAMB2, EHD2, DPT, GIPC1, CAPN2, SPATA18, H6PD, SPSB1, OLFML2B, EMP1, LOXL2, CD9, CD248, RCN3, BOK, MGAT1, TNFRSF12A, CD151, COL5A1, STEAP3, IL13RA1, ANGPTL2, COL6A1,
ENG, NFE2L1, LRP1, RAB11FIP5, SPARC, KCTD11, FSTL1, TGFBR2, HDLBP, S100A11, ITPKC, CHPF2, MYO1C, BMP1, TNS1, TRIM8, LGALS1, TINAGL1, NBL1, TRIM29, CD63, WFDC2, NAGLU, RRBP1, ADAM15,
LOX, TBC1D2, PDXK, SASH1, TSPAN4, CDC42BPB, BCL2L2, LRP11, IGFBP7, ISLR, TNS3, CTSD, VASN, GPC1, LOXL1, SGMS2, MAP3K6, GJB5, GRN, PARVA, MVP, NIBAN2, CD59, LMNA, CREB3L1,
DDR2, PLXNB2, CIMIP1, MMP14, RRAS, TIMP2, SHC1, MRC2, CSRP1, JDP2, SH3PXD2A, FBN1, PXDC1, GAS6, TMEM127, SNX33, CAMP, GNG12, MMP2, PHLDB1, EPAS1, CAV1, CAPNS1, SERINC2, LAMP1,
PDGFRB, MYO1E, ITGB1, MRAS, SDC4, CYFIP1, MFAP5, LAMC1, ADAMTS2, AL513122.2, SIRPA, IGFBP3, CRTAP, JCAD, ZCCHC24, PRRX1, ALS2CL, ALDH3B1, EMILIN1, RPS6KA2, SLC12A4, SCPEP1, FBLN2, ITPRIPL2, CHPF,
CTNNA1, IRF6, SCARA3, NUCB1, PERP, MYL9, CLTB, PLOD1, SLC39A13, PHLDA3, TMBIM1, CXCL17, FAM20C, KANK2, SH3PXD2B, EFEMP2, CTIF, MYOF, PDLIM4, FKBP9, IGFBP6, CUEDC1, NDST1, SORBS3, SDC1,
CAVIN1, STOM, SRPX, ITGBL1, CD81, AQP3, CLCA2, TSPAN1, MYO1B, COPZ2, EPHX1, ITGB5, CNOT12, ARHGEF17, CCDC80, RNH1, ACTN1, COL16A1, MXRA7, PCOLCE, CRACDL, SDF4, ADAM9, OSMR, LAMA4

Set: Amyloidosis corneal
